GO term: endoplasmic reticulum-Golgi intermediate compartment membrane
Species: Danio rerio
Database: Gene Ontology annotations
Description: The lipid bilayer surrounding any of the compartments of the endoplasmic reticulum (ER)-Golgi intermediate compartment system.
Identifier: GO:0033116
Synonyms: ER-Golgi intermediate compartment membrane
Parent terms: is a bounding membrane of organelle; part of endoplasmic reticulum-Golgi intermediate compartment
Aspect: cellular component
Evidence codes: IEA electronic annotation; ISS sequence or structural similarity

Genes annotated directly: located in, ISS; IEA (11):
- golga2 (golgin A2)
- lamp5 (lysosome associated membrane protein 5)
- mppe1 (metallophosphoesterase 1)
- sec22ba (SEC22 homolog B, vesicle trafficking protein a)
- sec22bb (SEC22 homolog B, vesicle trafficking protein b)
- sting1 (stimulator of interferon response cGAMP interactor 1)
- surf4 (surfeit 4)
- vmp1 (vacuole membrane protein 1)
- yif1a (Yip1 interacting factor homolog A (S. cerevisiae))
- yif1b (Yip1 interacting factor homolog B (S. cerevisiae))
- zdhhc20a (zDHHC palmitoyltransferase 20a)

Genes annotated directly: located in, IEA (10):
ergic1, ergic2, ergic3, lman1, plpp3, si:ch211-225b10.3, tmed2, tmed5, tmed7, vma21
